DAPK1 (Homo sapiens): relations recorded in curated interaction databases

DAPK1 interacts with ABL1 (IntAct/BioGRID) [PMID 29513927]; ABLIM1 (IntAct/BioGRID) [PMID 29513927]; ACTC1 (IntAct/BioGRID) [PMID 25852190]; ACTN1 (IntAct/BioGRID) [PMID 32707033]; ACTN4 (IntAct/BioGRID) [PMID 32707033]; ACTR2 (IntAct/BioGRID) [PMID 32707033]; ACTR3 (IntAct/BioGRID) [PMID 32707033]; ADD1 (IntAct/BioGRID) [PMID 32707033]; ADD2 (IntAct/BioGRID) [PMID 32707033]; ADD3 (IntAct/BioGRID) [PMID 32707033]; AGR2 (BioGRID) [PMID 30575818]; AHDC1 (IntAct/BioGRID) [PMID 29513927]; APEX2 (IntAct/BioGRID) [PMID 29513927]; ARPC1A (IntAct/BioGRID) [PMID 32707033]; ARPC1B (IntAct/BioGRID) [PMID 32707033]; ARPC2 (IntAct/BioGRID) [PMID 32707033]; ARPC3 (IntAct/BioGRID) [PMID 32707033]; ARPC4 (IntAct/BioGRID) [PMID 32707033]; ARPC5 (IntAct/BioGRID) [PMID 32707033]; ARPC5L (IntAct/BioGRID) [PMID 32707033]; ARRDC1 (IntAct/BioGRID) [PMID 29513927]; ARRDC1-AS1 (IntAct/BioGRID) [PMID 29513927]; ATF2 (BIND) [PMID 15546613]; ATF6 (IntAct/BioGRID) [PMID 29513927]; BAG2 (IntAct/BioGRID) [PMID 25852190, 29513927].
DAPK1 interacts with BAIAP2 (IntAct/BioGRID) [PMID 29513927]; BECN1 (IntAct/BioGRID) [PMID 19180116]; C11orf65 (IntAct/BioGRID) [PMID 29513927]; CALM1 (BioGRID) [PMID 15048887, 20103772]; CALM2 (IntAct/BioGRID) [PMID 15048887, 20103772]; CALM3 (BioGRID) [PMID 15048887, 20103772]; CAPRIN1 (IntAct/BioGRID) [PMID 29513927]; CAPZA1 (IntAct/BioGRID) [PMID 32707033]; CAPZA2 (IntAct/BioGRID) [PMID 25852190, 32707033]; CAPZB (IntAct/BioGRID) [PMID 25852190, 32707033]; CBLB (IntAct/BioGRID) [PMID 29513927]; CCDC149 (IntAct/BioGRID) [PMID 29513927]; CCNDBP1 (BioGRID) [PMID 17324930]; CDC42EP3 (IntAct/BioGRID) [PMID 29513927]; CDC42SE1 (IntAct/BioGRID) [PMID 29513927]; CEP250 (IntAct/BioGRID) [PMID 32707033]; CFL2 (IntAct/BioGRID) [PMID 32707033]; CMTM4 (IntAct/BioGRID) [PMID 29513927]; CNTNAP1 (IntAct/BioGRID) [PMID 32707033]; CNTROB (IntAct/BioGRID) [PMID 29513927]; COPS5 (IntAct) [PMID 18850735]; CORO1C (IntAct/BioGRID) [PMID 25852190, 32707033]; CORO2A (IntAct/BioGRID) [PMID 32707033]; CORO2B (IntAct/BioGRID) [PMID 32707033]; CTTN (IntAct/BioGRID) [PMID 32707033].
DAPK1 interacts with CUL3 (IntAct/BioGRID) [PMID 20389280]; DBN1 (IntAct/BioGRID) [PMID 32707033]; DCAF6 (BioGRID) [PMID 36688959]; DDX5 (IntAct/BioGRID) [PMID 25852190]; DENND1C (IntAct/BioGRID) [PMID 29513927]; DOCK7 (IntAct/BioGRID) [PMID 32707033]; DSTN (IntAct/BioGRID) [PMID 32707033]; DTWD1 (BioGRID) [PMID 29513927]; DUS1L (IntAct/BioGRID) [PMID 29513927]; DUX3 (IntAct/BioGRID) [PMID 29513927]; E2F1 (BIND) [PMID 11799067]; E2F4 (BIND) [PMID 11799067, 15525513, 15782160]; EEF2 (IntAct/BioGRID) [PMID 25852190]; EIF4ENIF1 (BioGRID) [PMID 34133714]; EPHA1 (IntAct/BioGRID) [PMID 29513927]; ERP44 (IntAct/BioGRID) [PMID 28514442, 33961781]; FADD (IntAct/BioGRID/HPRD) [PMID 12911633, 15048887, 25241761]; FAM107A (IntAct/BioGRID) [PMID 29513927]; FBXL14 (IntAct/BioGRID) [PMID 29513927]; FBXW11 (IntAct/BioGRID) [PMID 29513927]; FIBP (IntAct/BioGRID) [PMID 29513927]; FLII (IntAct/BioGRID) [PMID 32707033]; GASK1B (IntAct/BioGRID) [PMID 29513927]; GSN (IntAct/BioGRID) [PMID 32707033]; GTF2F1 (IntAct/BioGRID) [PMID 29513927].
DAPK1 interacts with GTF3C4 (IntAct/BioGRID) [PMID 32707033]; H2BC9 (IntAct/BioGRID) [PMID 30021884]; HRAS (BioGRID) [PMID 30639242]; HSP90AA1 (BioGRID) [PMID 17324930]; HYCC2 (IntAct/BioGRID) [PMID 29513927]; HYOU1 (IntAct/BioGRID) [PMID 30021884]; IFI30 (IntAct/BioGRID) [PMID 25852190, 26186194, 28514442, 32707033, 33961781]; IKBKG (IntAct/BioGRID) [PMID 20098747]; IVNS1ABP (BioGRID) [PMID 25619834]; JHY (IntAct/BioGRID) [PMID 29513927]; JUN (BIND) [PMID 15546613]; KLHL20 (IntAct/BioGRID) [PMID 20389280, 25619834, 31279627]; KRIT1 (BioGRID) [PMID 12911633]; LAMP2 (BioGRID) [PMID 34079125]; LIMA1 (IntAct/BioGRID) [PMID 29513927, 32707033]; LIMS1 (IntAct/BioGRID) [PMID 29513927]; LINC02875 (IntAct/BioGRID) [PMID 29513927]; LMF2 (IntAct/BioGRID) [PMID 29513927]; LNX1 (BioGRID) [PMID 22087225]; LOXL2 (IntAct/BioGRID) [PMID 29513927]; LRCH2 (IntAct/BioGRID) [PMID 32707033]; LRRFIP1 (IntAct/BioGRID) [PMID 32707033]; LRRK1 (IntAct/BioGRID) [PMID 19712061]; LRRK2 (IntAct/BioGRID) [PMID 19712061]; MAPK1 (BIND/BioGRID/HPRD) [PMID 15616583].
DAPK1 interacts with MAPK3 (BIND/IntAct/BioGRID/HPRD) [PMID 15616583, 25241761]; MARK1 (IntAct/BioGRID) [PMID 32707033]; MARK2 (IntAct/BioGRID) [PMID 32707033]; MARK3 (IntAct/BioGRID) [PMID 32707033]; MCM10 (IntAct/BioGRID) [PMID 29513927]; MCM3 (IntAct) [PMID 21725354]; MDM2 (BioGRID) [PMID 15001356]; MECP2 (BIND) [PMID 14633992]; MIB1 (BioGRID/HPRD) [PMID 12351649, 15048887]; MRGBP (IntAct/BioGRID) [PMID 29513927]; MTHFD2 (IntAct/BioGRID) [PMID 29513927]; MYL12B (BioGRID) [PMID 15616583]; MYO1B (IntAct/BioGRID) [PMID 25852190, 32707033]; MYO1C (IntAct/BioGRID) [PMID 32707033]; MYO1D (IntAct/BioGRID) [PMID 25852190, 32707033]; MYO5B (IntAct/BioGRID) [PMID 32707033]; MYO6 (IntAct/BioGRID) [PMID 32707033]; MYZAP (BioGRID) [PMID 29513927]; NCBP3 (IntAct/BioGRID) [PMID 29513927]; NCKIPSD (IntAct/BioGRID) [PMID 32707033]; NCOR1 (BIND) [PMID 15729358]; NCOR2 (BIND) [PMID 15729358]; NECAB1 (IntAct/BioGRID) [PMID 29513927]; NECAP1 (IntAct/BioGRID) [PMID 29513927]; NEXN (IntAct/BioGRID) [PMID 32707033].
DAPK1 interacts with NR3C1 (BioGRID) [PMID 27803151]; ORMDL2 (IntAct/BioGRID) [PMID 29513927]; PAK6 (IntAct/BioGRID) [PMID 29513927]; PAPSS2 (IntAct/BioGRID) [PMID 29513927]; PARP1 (BioGRID) [PMID 35013556]; PCP4 (IntAct/BioGRID) [PMID 29513927]; PDCD6 (IntAct/BioGRID) [PMID 16132846]; PELI1 (BioGRID) [PMID 33052227]; PHKG2 (IntAct/BioGRID) [PMID 29513927]; PIAS2 (BIND) [PMID 15580267]; PIM1 (IntAct/BioGRID) [PMID 29513927]; PIM2 (IntAct/BioGRID) [PMID 29513927]; PKM (IntAct) [PMID 21725354]; POLR2A (BIND) [PMID 15899964]; POLR2M (IntAct/BioGRID) [PMID 29513927]; PPP1R14A (IntAct/BioGRID) [PMID 29513927]; PPP2CA (BioGRID) [PMID 20220139, 21172653]; PPP2R1A (IntAct/BioGRID) [PMID 20220139, 32707033]; PPP2R1B (IntAct/BioGRID) [PMID 21172653]; PPP2R2A (IntAct/BioGRID) [PMID 20220139, 32707033]; PPP2R2D (IntAct/BioGRID) [PMID 20220139]; PPP2R5A (BioGRID) [PMID 20220139]; PRKAG2 (IntAct/BioGRID) [PMID 29513927]; PRR16 (IntAct/BioGRID) [PMID 29513927]; PRRC2B (BioGRID) [PMID 34133714].
DAPK1 interacts with PWP1 (IntAct/BioGRID) [PMID 29513927]; RAB11A (BioGRID) [PMID 34079125]; RAPGEF3 (IntAct/BioGRID) [PMID 29513927]; RASGRP2 (BioGRID) [PMID 29513927]; RBL2 (BIND) [PMID 15525513]; RCHY1 (IntAct/BioGRID) [PMID 29513927]; RFC5 (IntAct/BioGRID) [PMID 29513927]; RHBDD1 (IntAct/BioGRID) [PMID 29513927]; RIPK3 (IntAct) [PMID 14743216]; RPAP3 (IntAct/BioGRID) [PMID 29513927]; RPL41 (IntAct/BioGRID) [PMID 29513927]; SARNP (IntAct/BioGRID) [PMID 29513927]; SCEL (IntAct/BioGRID) [PMID 29513927]; SCIN (IntAct/BioGRID) [PMID 32707033]; SCRN3 (IntAct/BioGRID) [PMID 29513927]; SCYL1 (IntAct/BioGRID) [PMID 29513927]; SGK2 (IntAct/BioGRID) [PMID 29513927]; SH2D2A (IntAct/BioGRID) [PMID 29513927]; SH3BGRL2 (IntAct/BioGRID) [PMID 32707033]; SLAIN2 (IntAct/BioGRID) [PMID 29513927]; SNRPA (IntAct/BioGRID) [PMID 29513927]; SNURF (IntAct/BioGRID) [PMID 29513927]; SNX9 (IntAct/BioGRID) [PMID 29513927]; SPATS2 (IntAct/BioGRID) [PMID 29513927]; SPRR2G (IntAct/BioGRID) [PMID 29513927].
DAPK1 interacts with SPTAN1 (IntAct/BioGRID) [PMID 32707033]; SPTBN1 (IntAct/BioGRID) [PMID 32707033]; SPTBN2 (IntAct/BioGRID) [PMID 32707033]; SRSF10 (IntAct/BioGRID) [PMID 29513927]; ST13 (BioGRID) [PMID 17324930]; STARD3 (IntAct/BioGRID) [PMID 29513927]; STUB1 (IntAct/BioGRID) [PMID 29513927, 32707033]; STX1A (HPRD) [PMID 12730201]; SUGT1 (IntAct/BioGRID) [PMID 32707033]; SVIL (IntAct/BioGRID) [PMID 25852190, 32707033]; TAF1 (BIND) [PMID 15899964]; TAS2R60 (IntAct/BioGRID) [PMID 29513927]; TBC1D22B (IntAct/BioGRID) [PMID 29513927]; TMOD1 (IntAct/BioGRID) [PMID 32707033]; TMOD2 (IntAct/BioGRID) [PMID 32707033]; TMOD3 (IntAct/BioGRID) [PMID 25852190, 32707033]; TNFRSF1A (BioGRID/HPRD) [PMID 12911633]; TNIP2 (BioGRID) [PMID 27609421]; TOM1 (IntAct/BioGRID) [PMID 32707033]; TP53 (BioGRID) [PMID 17339337]; TPD52L1 (IntAct/BioGRID) [PMID 29513927]; TPM3 (IntAct/BioGRID) [PMID 25852190]; TRADD (HPRD) [PMID 12911633]; TRAPPC2 (IntAct/BioGRID) [PMID 29513927]; TRAPPC2B (BioGRID) [PMID 29513927].
DAPK1 interacts with TSC1 (IntAct/BioGRID) [PMID 21134130]; TSC2 (IntAct/BioGRID) [PMID 21134130]; TTC27 (IntAct/BioGRID) [PMID 29513927]; TTLL3 (BioGRID) [PMID 25852190]; TUBB4B (IntAct/BioGRID) [PMID 29513927]; TWF1 (IntAct/BioGRID) [PMID 25852190, 32707033]; UBC (IntAct) [PMID 20389280]; UNC5A (BIND/BioGRID/HPRD) [PMID 15729359]; UNC5B (BIND/BioGRID/HPRD) [PMID 15729359, 21172653]; UNC5C (BIND/BioGRID/HPRD) [PMID 15729359]; VGLL4 (IntAct/BioGRID) [PMID 29513927]; VN1R1 (IntAct/BioGRID) [PMID 29513927]; WDR1 (IntAct/BioGRID) [PMID 32707033]; WWTR1 (IntAct/BioGRID) [PMID 29513927]; YWHAB (HPRD) [PMID 12911633]; YWHAQ (BioGRID) [PMID 12911633]; ZAP70 (IntAct/BioGRID) [PMID 29513927]; ZMAT4 (IntAct/BioGRID) [PMID 29513927]; ZMYM5 (IntAct/BioGRID) [PMID 29513927].
DAPK1 is affected by calcium(2+) (IntAct) [PMID 14681455].
DAPK1 is in a complex with CALM2 (IntAct) [PMID 14681455].